Organism: Homo sapiens
Source: miEAA, NPInter precursor

microRNAs (5):
- hsa-mir-107
- hsa-mir-148a
- hsa-mir-181d
- hsa-mir-30c-1
- hsa-mir-411

microRNA set: NONHSAG030856
